Fanconi renotubular syndrome 2
Mus musculus, Alliance of Genome Resources disease annotations

A Fanconi syndrome that has material basis in homozygous mutation in the SLC34A1 gene on chromosome 5q35.

Identifier: DOID:0080758
Synonyms: FRTS2
Parent terms: is a autosomal recessive disease; is a Fanconi syndrome
Evidence codes: IEA electronic annotation

Associated genes (1):
- Slc34a1 (solute carrier family 34 (sodium phosphate), member 1): implicated via orthology, IEA based on SLC34A1 (Hsa)
